microRNA set: mitogen-activated protein kinase kinase kinase binding
Species: Homo sapiens
Database: miEAA, miRPathDB GO Molecular function mature

microRNAs (14):
- hsa-let-7f-2-3p
- hsa-miR-1253
- hsa-miR-145-5p
- hsa-miR-15b-5p
- hsa-miR-196b-5p
- hsa-miR-3144-5p
- hsa-miR-3150a-3p
- hsa-miR-451a
- hsa-miR-4652-5p
- hsa-miR-6763-5p
- hsa-miR-6769a-5p
- hsa-miR-6769b-5p
- hsa-miR-6810-5p
- hsa-miR-892b
